# Stat3 (signal transducer and activator of transcription 3)

Organism: Rattus norvegicus
Source: TFLink, small- and large-scale evidence

Targets (1):
Irf1
